BCR-ABL Action in CML Pathogenesis
Homo sapiens, SMPDB, Enrichment Map gene sets

Identifier: SMP0031692

Genes (18):
TP53, SKP2, MYC, MDM2, CRK, PIK3R1, RPS6KB1, JAK2, STAT5A, CRKL, GAB2, SOS1, CDKN1B, CBL, GRB2, BCL2L1, BAD, MTOR
